Organism: Homo sapiens
Source: ChEA3 tissue library, other lower GI
Content: genes co-expressed with the factor in samples of this tissue

Co-expressed genes (300):
XPNPEP3 TRNAU1AP AHI1 NSRP1 RPL32P3 YTHDC1 NRDE2 RSRC2 FAM133B ERICH1 PRXL2C ZBTB8A METAP2 TSLIG1 UPF2 RNPC3 TRUB2 SDCCAG8 TRAPPC2 ZNHIT3 ARB2A EIF5B LARP1B EMX2 SYF2
DRAXIN SNRNP27 CHEK2 RSBN1L MRNIP DHFR2 DYNC1I2 BORCS8 PFDN4 GFOD2 CWF19L2 CCDC174 MRPS33 U47924.6 MEMO1 RPAIN ATP5ME MMACHC PSPN TBCA AP4M1 EIF3J MRPS5 BCAS4 FRG1HP
RSPH3 DOCK8-AS1 CERS5 ATAD3C TMA16 ZNF544 STAG3L3 TIPIN TRAPPC5 ZC3H8 SREK1IP1 TMEM192 GDPGP1 PFDN1 NUDCD2 EMC3 CFDP1 GEMIN6 ZNF556 MTRFR FSAF1 NKAP SNRNP35 AP006285.1 AP006285.2
BRICD5 TMEM234 TAF1D CHRNB1 SYTL1 CIRSR DALRD3 POLR1G MRPL48 C5AR2 ORAI2 RBM34 HMGB1P5 PMS2P1 GTF2H5 BNIPL SOX4 CWC25 MAPK9 TMA7 RPP30 ELOC HSPBP1 ENY2 SPRYD4
CMB9-22P13.1 CABYR NKAPD1 OPA3 NDUFA3 P2RX5-TAX1BP3 NSUN5 PPP2R3C C15orf40 OR7D2 CCNB3P1 MITD1 PFDN6 UPF3B RPF1 STAG3L2 MTO1 CATSPERG NMT2 CBX3 RPS27L RPL36AL IFT38 GMEB1 TTF1
HMGXB4 DHRS7B CCDC142 MPLKIP AP1M1 FRG1 DNAAF1 PET100 CCDC59 SLC35E3 WDR70 NME6 PUM3 MAP3K13 ZSWIM7 CFAP68 ZRSR2 POLR2J3 AAK1 TMEM223 TREX1 SUN3 IQCK PSMD14 ACOT9
RRP15 OST4 DPY30 GARRE1 ROMO1 SELENOS IMMP1L ZCCHC9 C3orf62 SCRG1 WBP4 SAG TMEM258 ZNHIT1 MRPL57 UQCRQ LDLRAD2 IFT22 OLA1P2 NDUFV3 RSBN1 POLR2I TMEM161B SGO2 CFAP36
BBOF1 TRIM16L POLR1C ZC3H12D PRP4K GGCX SPACA9 ZNF620 LRRC27 MTCO2P22 MESD SFI1 CYP20A1 CA5A RAD51C RBM8A FKBP2 KNOP1 ABCB5 DDX18 ART3 ORC6 CETN2 FBXO27 TCF25
RP11-286N22.8 SEM1 MPHOSPH6 PSMG3 ZNF554 GNL3L EIF2S2 SNUPN ATP5IF1 ZNF2 ARL3 RPS6P20 FOXRED1 NDUFC1 AIRIM RAD51D SFSWAP TRMT10B CEBPZ RP11-567M21.3 KRTCAP2 NMNAT1 IFT20 SNRPB2 CSKMT
HINT3 DHODH CMSS1 OSGEP FAM161A RSRC1 ATP5MF COX7A2 LSM8 LIN28A XRRA1 MAP3K7CL UQCR10 MED19 H2AJ RPS11P6 PPIL6 BOLA3 C19orf25 SLC27A5 POLR2L LYAR SNX29P2 LARP7 KLC3
KRT8P15 MRPL41 COX6C NANOGNB FANK1 ZNF483 TUBGCP2 COPS5 C17orf75 C12orf43 CHST12 MRPS21 SERF2 INO80B PDCD6IPP2 ZDHHC24 GTPBP8 TPPP3 PDAP1 PIN4 TMCO1 ABCF1 RILPL1 TSLIG2 NAA38
SELENOW UQCR11 ZCCHC10 HMGN3 MTDH AC074019.2 CRX PIGP SYAP1 MPHOSPH8 B9D2 IFT43 UQCC5 UBXN11 MRPL1 RPSAP51 COX5B ZNF500 PDCD5 FTLP6 TCEAL9 DDX46 ID1 SNX22 SSR4

Transcription factor: KIN (Kin17 DNA and RNA binding protein)
